Set: NOS1
Species: Homo sapiens
Database: Harmonizome dataset Pathway Commons Protein-Protein Interactions
Description: nitric oxide synthase 1 (neuronal). The protein encoded by this gene belongs to the family of nitric oxide synthases, which synthesize nitric oxide from L-arginine. Nitric oxide is a reactive free radical, which acts as a biologic mediator in several processes, including neurotransmission, and antimicrobial and antitumoral activities. In the brain and peripheral nervous system, nitric oxide displays many properties of a neurotransmitter, and has been implicated in neurotoxicity associated with stroke and neurodegenerative diseases, neural regulation of smooth muscle, including peristalsis, and penile erection. This protein is ubiquitously expressed, with high level of expression in skeletal muscle. Multiple transcript variants that differ in the 5' UTR have been described for this gene but the full-length nature of these transcripts is not known. Additionally, alternatively spliced transcript variants encoding different isoforms (some testis-specific) have been found for this gene.[provided by RefSeq, Feb 2011] (NCBI Entrez Gene Database, 4842)
Link: http://www.ncbi.nlm.nih.gov/gene/4842
Set type: interacting protein
Association: protein-protein associations from low-throughput or high-throughput protein-protein interaction data
Measurement: association by data aggregation

Genes (41):
- PRKCA (protein kinase C alpha)
- HSP90AA1 (heat shock protein 90 alpha family class A member 1)
- GUCY1A2 (guanylate cyclase 1 soluble subunit alpha 2)
- ADRA1A (adrenoceptor alpha 1A)
- ZDHHC23 (zDHHC palmitoyltransferase 23)
- DLG4 (discs large MAGUK scaffold protein 4)
- GUCY1B2 (guanylate cyclase 1 soluble subunit beta 2 (pseudogene))
- SYN1 (synapsin I)
- GUCY1B1 (guanylate cyclase 1 soluble subunit beta 1)
- HMOX1 (heme oxygenase 1)
- GUCY1A1 (guanylate cyclase 1 soluble subunit alpha 1)
- SNTA1 (syntrophin alpha 1)
- SUMO1 (small ubiquitin like modifier 1)
- VAC14 (VAC14 component of PIKFYVE complex)
- CAMK2A (calcium/calmodulin dependent protein kinase II alpha)
- CTBP1 (C-terminal binding protein 1)
- PFKM (phosphofructokinase, muscle)
- PTPN6 (protein tyrosine phosphatase non-receptor type 6)
- PRKACA (protein kinase cAMP-activated catalytic subunit alpha)
- NOSIP (nitric oxide synthase interacting protein)
- DLGAP2 (DLG associated protein 2)
- UBC (ubiquitin C)
- NOS1AP (nitric oxide synthase 1 adaptor protein)
- CAMK1 (calcium/calmodulin dependent protein kinase I)
- DYNLL1 (dynein light chain LC8-type 1)
- ARG1 (arginase 1)
- DLG2 (discs large MAGUK scaffold protein 2)
- ATP2B4 (ATPase plasma membrane Ca2+ transporting 4)
- ADRB1 (adrenoceptor beta 1)
- CAMK4 (calcium/calmodulin dependent protein kinase IV)
- BDKRB2 (bradykinin receptor B2)
- RASD1 (ras related dexamethasone induced 1)
- DMD (dystrophin)
- STUB1 (STIP1 homology and U-box containing protein 1)
- ADRA1D (adrenoceptor alpha 1D)
- CAV3 (caveolin 3)
- HSPA4 (heat shock protein family A (Hsp70) member 4)
- PTPRN (protein tyrosine phosphatase receptor type N)
- ADRB2 (adrenoceptor beta 2)
- GRIN2A (glutamate ionotropic receptor NMDA type subunit 2A)
- ADRA1B (adrenoceptor alpha 1B)
